Organism: Homo sapiens
Source: Gene Ontology annotations
Aspect: biological process
Further genes annotated only to more specific terms: 591
Evidence codes: IBA biological aspect of ancestor; IDA direct assay; IEA electronic annotation; IEP expression pattern; IMP mutant phenotype; ISS sequence or structural similarity; NAS non-traceable author statement; TAS traceable author statement

Genes annotated directly (80):
- ADAM22 (ADAM metallopeptidase domain 22): involved in, TAS PMID:9693107
- ADAM23 (ADAM metallopeptidase domain 23): involved in, TAS PMID:9693107
- ADGRA2 (adhesion G protein-coupled receptor A2): involved in, ISS; IBA; IEA
- ADORA2A (adenosine A2a receptor): involved in, TAS PMID:10945659
- ALDH3A2 (aldehyde dehydrogenase 3 family member A2): involved in, IMP PMID:8528251
- ALDH5A1 (aldehyde dehydrogenase 5 family member A1): involved in, IMP PMID:9683595
- ANKLE2 (ankyrin repeat and LEM domain containing 2): involved in, IDA PMID:25259927
- ATN1 (atrophin 1): involved in, TAS PMID:7647802
- ATOH1 (atonal bHLH transcription factor 1): involved in, TAS PMID:8872459
- B3GNT5 (UDP-GlcNAc:betaGal beta-1,3-N-acetylglucosaminyltransferase 5): involved in, IDA PMID:11384981
- BTD (biotinidase): involved in, TAS PMID:7550325
- CELSR1 (cadherin EGF LAG seven-pass G-type receptor 1): involved in, TAS PMID:10716726
- CHD7 (chromodomain helicase DNA binding protein 7): involved in, IMP PMID:9556299; IBA; IEA
- CHST8 (carbohydrate sulfotransferase 8): involved in, NAS PMID:10988300
- CNTN6 (contactin 6): involved in, TAS PMID:9486763
- COX7B (cytochrome c oxidase subunit 7B): involved in, IMP PMID:23122588
- CYP26C1 (cytochrome P450 family 26 subfamily C member 1): involved in, ISS; IBA
- DCLK1 (doublecortin like kinase 1): involved in, TAS PMID:10051403; IEA
- DCX (doublecortin): involved in, TAS PMID:9489699; IEA
- DNER (delta/notch like EGF repeat containing): involved in, IEP PMID:11950833
- DRP2 (dystrophin related protein 2): involved in, TAS PMID:8640231; IEA
- DSCAML1 (DS cell adhesion molecule like 1): involved in, NAS PMID:12051741; IBA
- ECRG4 (ECRG4 augurin precursor): involved in, IBA; ISS PMID:21349154
- EIF2B2 (eukaryotic translation initiation factor 2B subunit beta): involved in, IMP PMID:15776425; IEA
- GRIK1 (glutamate ionotropic receptor kainate type subunit 1): involved in, TAS PMID:10580501
- GSTP1 (glutathione S-transferase pi 1): involved in, TAS PMID:9802272
- HPCAL4 (hippocalcin like 4): involved in, TAS PMID:10520747
- IL1RAPL2 (interleukin 1 receptor accessory protein like 2): involved in, TAS PMID:10757639
- JARID2 (jumonji and AT-rich interaction domain containing 2): involved in, TAS PMID:8894700
- JRKL (JRK like): involved in, TAS PMID:9240447
- KLK6 (kallikrein related peptidase 6): involved in, NAS PMID:12589961
- LIG4 (DNA ligase 4): involved in, ISS
- MAL (mal, T cell differentiation protein (MAL blood group)): involved in, TAS PMID:10739088
- MBP (myelin basic protein): involved in, TAS PMID:2434243
- MOG (myelin oligodendrocyte glycoprotein): involved in, TAS PMID:1373175
- NCKAP1 (NCK associated protein 1): involved in, TAS PMID:10673335
- NES (nestin): involved in, NAS PMID:9917366
- NEUROG3 (neurogenin 3): involved in, TAS PMID:9000438
- NHEJ1 (non-homologous end joining factor 1): involved in, NAS PMID:16439204
- NHLH1 (nescient helix-loop-helix 1): involved in, TAS PMID:1328219; IEA
- NHLH2 (nescient helix-loop-helix 2): involved in, TAS PMID:1328219; IEA
- NMUR2 (neuromedin U receptor 2): involved in, TAS PMID:10894543
- NPAS1 (neuronal PAS domain protein 1): involved in, TAS PMID:9012850
- NPAS2 (neuronal PAS domain protein 2): involved in, TAS PMID:9012850
- NPTX1 (neuronal pentraxin 1): involved in, TAS PMID:8884281
- NRCAM (neuronal cell adhesion molecule): involved in, IMP PMID:35108495; NAS PMID:8812479
- PAX6 (paired box 6): involved in, TAS PMID:10747901; IEA
- PAX8 (paired box 8): involved in, IEP PMID:15494458; IEA
- PDGFC (platelet derived growth factor C): involved in, TAS PMID:10858496
- POU3F3 (POU class 3 homeobox 3): involved in, TAS PMID:8703082
- POU6F2 (POU class 6 homeobox 2): involved in, TAS PMID:8601806; IEA
- PPP1R17 (protein phosphatase 1 regulatory subunit 17): involved in, NAS PMID:10051666
- PRKN (parkin RBR E3 ubiquitin protein ligase): involved in, TAS PMID:9560156
- PROP1 (PROP paired-like homeobox 1): involved in, TAS PMID:9462743
- PSPN (persephin): involved in, TAS PMID:9491986
- PTEN (phosphatase and tensin homolog): involved in, ISS
- PTPRZ1 (protein tyrosine phosphatase receptor type Z1): involved in, TAS PMID:8387522; IEA
- PTS (6-pyruvoyltetrahydropterin synthase): involved in, TAS PMID:3308682
- RELN (reelin): involved in, IEA; ISS; IBA
- RNF103 (ring finger protein 103): involved in, TAS PMID:9070305
- ROBO2 (roundabout guidance receptor 2): involved in, NAS PMID:9458045
- RPS6KA3 (ribosomal protein S6 kinase A3): involved in, TAS PMID:10319851
- RPS6KA6 (ribosomal protein S6 kinase A6): involved in, TAS PMID:10644430
- S100B (S100 calcium binding protein B): involved in, TAS PMID:8202493
- SEMA6B (semaphorin 6B): involved in, IMP PMID:32169168; IEA
- SERPINI1 (serpin family I member 1): involved in, TAS PMID:9070919
- SH3GL1 (SH3 domain containing GRB2 like 1, endophilin A2): involved in, TAS PMID:9169142; IEA
- SH3GL2 (SH3 domain containing GRB2 like 2, endophilin A1): involved in, TAS PMID:9169142; IEA
- SH3GL3 (SH3 domain containing GRB2 like 3, endophilin A3): involved in, TAS PMID:9169142; IEA
- SHC3 (SHC adaptor protein 3): involved in, TAS PMID:8808684
- SLC2A1 (solute carrier family 2 member 1): acts upstream of or within, IMP PMID:10227690; IMP PMID:1714544
- SNTG2 (syntrophin gamma 2): involved in, TAS PMID:10747910
- SOX3 (SRY-box transcription factor 3): involved in, TAS PMID:8625802
- SPTBN1 (spectrin beta, non-erythrocytic 1): involved in, IMP PMID:34211179; IEA
- SZT2 (SZT2 subunit of KICSTOR complex): involved in, ISS; IBA
- TAGLN3 (transgelin 3): involved in, TAS PMID:8015377
- THOC6 (THO complex subunit 6): involved in, IMP PMID:23621916
- UGT8 (UDP glycosyltransferase 8): involved in, TAS PMID:8661025
- WWP1 (WW domain containing E3 ubiquitin protein ligase 1): involved in, NAS PMID:9647693
- ZBTB16 (zinc finger and BTB domain containing 16): involved in, IEA; ISS PMID:8541544

Genes annotated directly: involved in, IBA (38):
ACAN, APLP1, APLP2, APP, BCAN, CAPG, CYP26A1, CYP26B1, DSCAM, EMX1, EMX2, GBA2, GSN, GSX1, HAPLN1, HAPLN2, HAPLN3, HAPLN4, HTT, MARCKS, MARCKSL1, MNX1, NCAN, NOTO, SCIN,
SMO, SOX6, TPP1, VAX1, VAX2, VCAN, ZEB1, ZEB2, ZIC1, ZIC2, ZIC3, ZIC4, ZIC5

Genes annotated directly: involved in, IEA (11):
- CNTNAP1 (contactin associated protein 1)
- CNTNAP2 (contactin associated protein 2)
- COL2A1 (collagen type II alpha 1 chain)
- DCLK2 (doublecortin like kinase 2)
- EIF2B3 (eukaryotic translation initiation factor 2B subunit gamma)
- EIF2B4 (eukaryotic translation initiation factor 2B subunit delta)
- ID3 (inhibitor of DNA binding 3)
- POU6F1 (POU class 6 homeobox 1)
- PROX1 (prospero homeobox 1)
- PROX2 (prospero homeobox 2)
- SOX9 (SRY-box transcription factor 9)

Genes annotated directly: involved in, ISS; IEA (6):
DHX30, ARNT2, DMBX1, SHH, ELP3, VPS13B

GO term: central nervous system development
The process whose specific outcome is the progression of the central nervous system over time, from its formation to the mature structure. The central nervous system is the core nervous system that serves an integrating and coordinating function. In vertebrates it consists of the brain and spinal cord. In those invertebrates with a central nervous system it typically consists of a brain, cerebral ganglia and a nerve cord.
Identifier: GO:0007417
Synonyms: CNS development
Parent terms: is a system development; is a animal gross anatomical part developmental process; part of nervous system development
Child terms with annotated genes: ventral midline development (3); brain development (516); microglia differentiation (6); spinal cord development (55); central nervous system morphogenesis (4); central nervous system maturation (3); preganglionic parasympathetic fiber development (11); central nervous system neuron differentiation (114); central nervous system segmentation (1); astrocyte differentiation (29); oligodendrocyte differentiation (51); establishment of blood-brain barrier (7); vertebrate eye-specific patterning (3)
